# response to immobilization stress

Organism: Mus musculus
Source: Gene Ontology annotations
Aspect: biological process
Evidence codes: IEA electronic annotation; IEP expression pattern; IMP mutant phenotype; ISO sequence orthology

Any process that results in a change in state or activity of a cell or an organism (in terms of movement, secretion, enzyme production, gene expression, etc.) as a result of being rendered immobile.

Genes annotated directly (7):
- Aoc3 (amine oxidase, copper containing 3): involved in, ISO
- Atp1a3 (ATPase, Na+/K+ transporting, alpha 3 polypeptide): acts upstream of or within, IMP PMID:20850480; IMP PMID:24983657
- Faah (fatty acid amide hydrolase): involved in, ISO; IEA
- Lrp11 (low density lipoprotein receptor-related protein 11): involved in, IEP (occurs in amygdala) PMID:25262641
- Nr0b1 (nuclear receptor subfamily 0, group B, member 1): acts upstream of or within, IMP PMID:11796523
- Oprl1 (opioid receptor-like 1): involved in, ISO
- Ptpn5 (protein tyrosine phosphatase, non-receptor type 5): involved in, ISO

Genes annotated directly: involved in, IEA (17):
Tgfb1, Ren1, Penk, Hnmt, Gltp, Pitx3, Got1, Fos, Ppp1r9b, Ugt8a, Crh, Ucn3, Brd1, Sod2, Phb1, Gpi1, Cyp1a1

Shown not to apply (1):
- Ucn (urocortin): involved in, IMP PMID:12091910; IMP PMID:12192058

Further genes annotated to more specific terms (5):
Crhbp Foxo3 Foxo4 Mdm2 Reg1

Identifier: GO:0035902
Synonyms: response to immobilisation stress
Parent terms: is a response to stress
Child terms with annotated genes: cellular response to immobilization stress (1); response to water-immersion restraint stress (4)
